Gene set: TG(24:1(15Z)/o-18:0/20:2n6)
Species: Homo sapiens
Database: Harmonizome dataset HMDB Metabolites of Enzymes
Link: http://www.hmdb.ca/metabolites/HMDB52384
Set type: metabolite
Association: protein-metabolite associations by manual literature curation
Measurement: association by literature curation

Genes (34):
APOA1, APOA4, APOA5, APOB, APOC3, APOE, CD36, CEL, CES1, CETP, CPT1A, CPT1B, CPT2, DGAT1, DGAT2, LIPA, LIPC, LIPE, LIPF, LIPG, LPL, MGLL, MOGAT1, MOGAT2, MOGAT3,
MTTP, P4HB, PLB1, PNLIP, PNLIPRP1, PNLIPRP2, PNPLA3, PNPLA4, SLC27A1
